collagen binding involved in cell-matrix adhesion (GO:0098639)
Homo sapiens, miEAA, GO Annotations indirect mature

microRNAs (218):
hsa-miR-511-3p, hsa-miR-548bb-3p, hsa-miR-4733-3p, hsa-miR-30a-5p, hsa-miR-548x-5p, hsa-miR-6780a-3p, hsa-miR-3176, hsa-miR-455-3p, hsa-miR-4799-3p, hsa-miR-4729, hsa-miR-3926, hsa-miR-580-3p, hsa-miR-548n, hsa-miR-650, hsa-miR-4723-3p, hsa-miR-223-5p, hsa-miR-6787-3p, hsa-miR-183-5p, hsa-miR-302d-3p, hsa-miR-335-5p, hsa-miR-196a-3p, hsa-miR-297, hsa-miR-6842-5p, hsa-miR-3065-5p, hsa-miR-375-3p,
hsa-miR-1293, hsa-miR-4302, hsa-miR-2682-5p, hsa-miR-616-5p, hsa-miR-34a-5p, hsa-miR-548aw, hsa-miR-25-3p, hsa-miR-3919, hsa-miR-4804-3p, hsa-miR-1255b-5p, hsa-miR-4468, hsa-miR-8073, hsa-miR-6883-5p, hsa-miR-1255a, hsa-miR-26a-5p, hsa-miR-140-3p, hsa-miR-107, hsa-miR-3121-5p, hsa-miR-5680, hsa-miR-3190-5p, hsa-miR-186-5p, hsa-miR-567, hsa-miR-302a-3p, hsa-miR-4483, hsa-miR-124-3p,
hsa-miR-6778-3p, hsa-miR-513c-5p, hsa-miR-195-5p, hsa-miR-302b-3p, hsa-miR-4753-3p, hsa-miR-520c-3p, hsa-miR-7-1-3p, hsa-miR-3924, hsa-miR-526b-3p, hsa-miR-18a-5p, hsa-miR-34c-5p, hsa-miR-6791-3p, hsa-miR-16-5p, hsa-miR-371b-5p, hsa-miR-6757-5p, hsa-miR-34b-5p, hsa-miR-17-5p, hsa-miR-6727-3p, hsa-miR-636, hsa-miR-769-5p, hsa-miR-134-5p, hsa-miR-539-5p, hsa-miR-149-3p, hsa-miR-6766-5p, hsa-miR-93-5p,
hsa-miR-548ac, hsa-miR-18b-5p, hsa-miR-6790-5p, hsa-miR-302e, hsa-miR-6745, hsa-miR-3609, hsa-miR-7110-5p, hsa-miR-6499-3p, hsa-miR-1236-3p, hsa-miR-548ah-5p, hsa-miR-19b-3p, hsa-miR-449a, hsa-miR-7159-5p, hsa-miR-548aj-5p, hsa-miR-7-2-3p, hsa-miR-373-3p, hsa-miR-1247-3p, hsa-miR-4756-5p, hsa-miR-3183, hsa-miR-449c-5p, hsa-miR-4720-5p, hsa-miR-190a-3p, hsa-miR-548az-5p, hsa-miR-4735-3p, hsa-miR-4521,
hsa-miR-4506, hsa-miR-3622b-5p, hsa-miR-873-5p, hsa-miR-218-5p, hsa-miR-4740-3p, hsa-miR-1910-5p, hsa-miR-215-5p, hsa-miR-302c-3p, hsa-let-7c-5p, hsa-miR-19a-3p, hsa-miR-4452, hsa-miR-106b-5p, hsa-miR-4263, hsa-miR-2114-5p, hsa-miR-15a-5p, hsa-miR-5004-3p, hsa-miR-8064, hsa-miR-548h-3p, hsa-miR-1297, hsa-miR-6760-5p, hsa-miR-143-3p, hsa-miR-4799-5p, hsa-miR-4728-5p, hsa-miR-1827, hsa-miR-548s,
hsa-miR-5588-5p, hsa-miR-6756-5p, hsa-miR-5589-3p, hsa-miR-6769b-3p, hsa-miR-3910, hsa-miR-3162-5p, hsa-miR-6791-5p, hsa-miR-497-5p, hsa-miR-548g-5p, hsa-miR-29a-3p, hsa-miR-548z, hsa-miR-432-3p, hsa-miR-4493, hsa-miR-4722-3p, hsa-miR-372-5p, hsa-miR-6732-5p, hsa-miR-548f-5p, hsa-miR-26b-5p, hsa-miR-449b-5p, hsa-miR-520a-3p, hsa-miR-223-3p, hsa-miR-9-3p, hsa-miR-8485, hsa-miR-363-5p, hsa-miR-103a-3p,
hsa-miR-29b-3p, hsa-miR-548t-5p, hsa-miR-4465, hsa-miR-7111-3p, hsa-miR-4658, hsa-miR-183-3p, hsa-miR-649, hsa-miR-130b-5p, hsa-miR-130b-3p, hsa-miR-6126, hsa-miR-548d-3p, hsa-miR-20a-5p, hsa-miR-4694-5p, hsa-miR-4308, hsa-miR-372-3p, hsa-miR-20b-5p, hsa-miR-5011-5p, hsa-miR-1277-5p, hsa-miR-1-3p, hsa-miR-29c-3p, hsa-miR-3126-3p, hsa-miR-6785-5p, hsa-miR-106a-5p, hsa-miR-5001-3p, hsa-miR-6513-3p,
hsa-miR-4292, hsa-miR-1226-3p, hsa-miR-6744-5p, hsa-miR-3529-3p, hsa-miR-6885-3p, hsa-miR-373-5p, hsa-miR-1321, hsa-miR-520e-3p, hsa-miR-605-3p, hsa-miR-3659, hsa-miR-520b-3p, hsa-miR-514b-5p, hsa-miR-4739, hsa-miR-371a-5p, hsa-miR-548at-5p, hsa-miR-576-5p, hsa-miR-6747-3p, hsa-miR-4796-3p, hsa-miR-520d-3p, hsa-miR-8062, hsa-miR-519d-3p, hsa-miR-135b-3p, hsa-miR-6838-5p, hsa-miR-574-5p, hsa-miR-891b,
hsa-miR-6836-3p, hsa-miR-4720-3p, hsa-miR-6881-3p, hsa-miR-520f-3p, hsa-miR-4279, hsa-miR-15b-5p, hsa-miR-1468-3p, hsa-miR-424-5p, hsa-miR-6867-5p, hsa-miR-3612, hsa-miR-1976, hsa-miR-3922-3p, hsa-miR-221-5p, hsa-miR-6752-5p, hsa-miR-2278, hsa-miR-192-5p, hsa-miR-4697-3p, hsa-miR-6829-3p
